# Chronic progressive external ophthalmoplegia

Organism: Homo sapiens
Source: DisGeNET, curated associations
Class: Disease or Syndrome

Associated genes (9):
- POLG (DNA polymerase gamma, catalytic subunit): score 0.50; CTD; 1 papers
- MT-TL1 (mitochondrially encoded tRNA leucine 1 (UUA/G)): score 0.40; ORPHANET; 0 papers
- MT-TL2 (mitochondrially encoded tRNA leucine 2 (CUN)): score 0.40; ORPHANET; 1 papers
- MT-TN (mitochondrially encoded tRNA asparagine): score 0.40; ORPHANET; 1 papers
- MT-TS1 (mitochondrially encoded tRNA serine 1 (UCN)): score 0.40; ORPHANET; 1 papers
- SOD2 (superoxide dismutase 2): score 0.32; CTD; 2 papers
- IL1A (interleukin 1 alpha): score 0.30; CTD; 1 papers
- IL1B (interleukin 1 beta): score 0.30; CTD; 1 papers
- SOD1 (superoxide dismutase 1): score 0.30; CTD; 1 papers

UMLS: C0162674
